Organism: Mus musculus
Source: miEAA, GO Annotations indirect mature

microRNAs (50):
mmu-miR-466d-5p, mmu-miR-295-3p, mmu-miR-3110-5p, mmu-miR-532-5p, mmu-miR-297b-5p, mmu-miR-876-5p, mmu-miR-5127, mmu-miR-466e-5p, mmu-miR-741-3p, mmu-miR-1971, mmu-miR-1199-5p, mmu-miR-1198-5p, mmu-miR-1187, mmu-miR-302d-3p, mmu-miR-3085-3p, mmu-miR-466p-5p, mmu-miR-1896, mmu-miR-466i-5p, mmu-miR-5125, mmu-miR-3087-3p, mmu-miR-466l-5p, mmu-miR-466k, mmu-miR-425-5p, mmu-miR-1981-5p, mmu-miR-1897-5p,
mmu-miR-3089-5p, mmu-miR-297c-5p, mmu-miR-466a-5p, mmu-miR-434-3p, mmu-miR-302a-3p, mmu-miR-298-5p, mmu-miR-511-3p, mmu-miR-294-3p, mmu-miR-129-2-3p, mmu-miR-297a-5p, mmu-miR-124-3p, mmu-miR-709, mmu-miR-1195, mmu-miR-199a-5p, mmu-miR-3470b, mmu-miR-291a-3p, mmu-miR-105, mmu-miR-3064-5p, mmu-miR-129-1-3p, mmu-miR-150-5p, mmu-miR-5124a, mmu-miR-511-5p, mmu-miR-302b-3p, mmu-miR-342-3p, mmu-miR-378a-3p

microRNA set: pseudouridine synthase activity (GO:0009982)
